# fatty acid beta-oxidation using acyl-CoA oxidase

Organism: Saccharomyces cerevisiae S288C
Source: Gene Ontology annotations
Aspect: biological process
Evidence codes: IBA biological aspect of ancestor; IEA electronic annotation

A fatty acid beta-oxidation pathway in which the initial step, which converts an acyl-CoA to a trans-2-enoyl-CoA, is catalyzed by acyl-CoA oxidase; the electrons removed by oxidation pass directly to oxygen and produce hydrogen peroxide, which is cleaved by peroxisomal catalases. Fatty acid beta-oxidation begins with the addition of coenzyme A to a fatty acid, and ends when only two or three carbons remain (as acetyl-CoA or propionyl-CoA respectively).

Genes annotated directly (1):
- POX1 (acyl-CoA oxidase): involved in, IEA; IBA

Identifier: GO:0033540
Parent terms: is a fatty acid beta-oxidation
